# propionate catabolic process

Organism: Caenorhabditis elegans
Source: Gene Ontology annotations
Aspect: biological process
Evidence codes: IMP mutant phenotype

The chemical reactions and pathways resulting in the breakdown of propionate, the anion derived from propionic acid.

Genes annotated directly (2):
- nhr-10 (Nuclear hormone receptor family member nhr-10): acts upstream of, IMP PMID:30625328
- nhr-68 (NR LBD domain-containing protein;Nuclear hormone receptor family member nhr-68): acts upstream of, IMP PMID:30625328

Identifier: GO:0019543
Synonyms: propionate breakdown; propionate catabolism; propionate degradation
Parent terms: is a propionate metabolic process; is a short-chain fatty acid catabolic process
